Gene set: dopamine receptor signaling pathway (GO:0007212)
Species: Caenorhabditis elegans
Database: WormEnrichr library GO Biological Process 2018
Set type: genes annotated to a Gene Ontology biological process

Genes (14):
dgk-1, dop-1, dop-2, dop-3, dop-4, dop-6, eat-16, egl-10, egl-30, egl-8, goa-1, gpb-2, gsa-1, ser-2
